microRNA set: mir-692
Organism: Mus musculus
Source: miEAA, miRBase Family precursor

microRNAs (2):
mmu-mir-692-1, mmu-mir-692-2
